Gene list: Idiosyncratic drug effect_Hepatic Tissue_GSE2825
Species: Homo sapiens
Database: Harmonizome dataset GEO Signatures of Differentially Expressed Genes for Diseases
Study: GSE2825
Link: http://www.ncbi.nlm.nih.gov/geo/query/acc.cgi?acc=GSE2825
Set type: disease perturbation
Association: gene-disease associations by differential expression of gene following disease perturbation
Measurement: gene expression by microarray

Increased expression (300):
COL11A1, PDGFD, RFNG, ING1, MAPK11, LRG1, IPO4, TMEM60, FIBCD1, PPP1R1A, PTCH1, ZNF609, DUSP4, ZFAND2B, PDLIM5, TAF9, UBTD2, ACTN1, CTDSPL, NRTN, ZNF324, CCL17, FBXO34, SREK1, SLC52A2,
SLC25A42, RPH3A, PDE11A, ATP6V1C1, ESAM, RPRML, BSG, LAMP1, SERPINA3, ACVR1, SCAF4, NAA60, CIRBP, SMAD7, ZNF219, UBIAD1, RAB34, TTL, RBP2, ZMYM1, PDXP, NPEPPS, CTTN, HSBP1, POLL,
ZNF574, ATP1A4, ZC3H14, RBCK1, BCL2L1, SMARCD3, RRAS2, ADRB2, B3GAT3, CREBL2, LTBP3, SETD2, MED16, HTR2B, CTSS, HYAL2, GAPVD1, TBC1D10A, GUCY2D, REXO1, TEF, RABGGTA, NEU1, HARS1, EPHA3,
PCCB, PRMT3, ADCY6, PSMG2, VEZF1, MMP24, E2F6, GLRB, RCE1, APOA5, SLC39A4, AURKAIP1, TEAD3, SPATA9, COMMD5, RASGRP2, SLC35A4, COX18, SVIL, LRRC23, ZNF703, AMPD2, NR2C1, TOR2A, RAB40C,
EIF2B1, PCSK6, DUSP5, CSF1R, IFI30, SGCA, MAP1LC3B, SPNS1, PTPRA, TMEM91, SRF, MRPL53, ACTL7B, PET100, OSBPL2, GINM1, TRIM9, PRDX2, FZD2, CYTH2, CACNA1B, SERTAD2, AKT1S1, NEURL2, PNRC2,
PRR12, HSD11B1, RETREG2, NOA1, RPL7A, TENT4A, MAML1, BCL10, CASP1, SOCS1, MAMDC4, SLC7A6OS, PRMT6, SQSTM1, VPS13C, ESR2, ATP6V1E1, CKMT2, HNMT, PYCR2, WBP2, ACSM3, SLC13A1, NUP133, PHF23,
PKD1, PNPO, TPD52L2, CDCA4, BRPF1, IFT27, OSGEP, PPP2R5D, UTS2, SH3GLB2, LNX1, MYD88, VPS36, OPA3, ZNF513, PTH2R, PPP1R9A, PRDM2, TARBP2, CINP, ERCC1, AKR1D1, AMDHD2, FOXD1, PPT1,
ABCB1, ITM2B, UGCG, MAX, ACO2, SNAPC2, LPAR3, PBLD, RGL2, SMARCD1, CKLF, CTLA4, MT-ND4, FGF8, RPL15, MFNG, MEAF6, MAFK, RAB1B, PPME1, TMEM204, SORCS3, CDC34, ADAM23, TTI2,
ZNF787, ITIH3, HMGCS2, IPO7, MAP3K3, GMPPA, CDK10, ZGPAT, PROKR1, GPN2, ANXA3, LRRC49, YLPM1, UBE4B, AGAP2, CORO1B, SNAP91, NUDT21, PRMT5, IMP4, TRAF4, KLK8, MTFP1, ARHGAP1, IL1R1,
PRR14, ECH1, ENGASE, ECSIT, ADCY10, ZNF524, GALR3, GRIA2, STIM1, PLEC, TSPAN4, KISS1R, NEB, BCAS3, TOR1B, FGFR1, PLAAT5, RBPJ, MDM2, CPSF7, SLC2A1, CNRIP1, PDCD2L, CTSZ, JDP2,
COLGALT1, NOB1, TST, TYROBP, TXN, PLD3, CACNB3, PHF12, TMUB2, ROCK1, SKAP2, MBTPS1, BNIP3, MRPL3, BCL2L2, ENDOG, SYNCRIP, ANKRD54, BCAR1, PCSK7, EIF2AK1, MTOR, TTC7B, SNX18, P4HA2,
SERTAD1, GPSM1, ZBTB2, HELLS, PRKCZ, UBD, SERBP1, PLCE1, CTSD, PSD, GAMT, ADRM1, APLP1, CDKN2A, RNASEH1, CYBA, TIMP3, CABLES2, ZNF746, SDHB, RABEP2, TRIM8, TCTA, SIRT6, KDM8

Decreased expression (300):
ALDH7A1, NEMP2, TERF2, RGS7BP, CRLF3, RASSF5, CDK4, SAP130, ALG8, BARD1, TBKBP1, DIS3L2, SLC5A7, RFC4, PTPRZ1, INHBA, MRFAP1, MTO1, SLC45A3, PPP1R3D, PTGS2, SH3BGRL2, KRT12, CHMP6, ALDH18A1,
RNF213, CNBP, CA5B, TNPO3, BAZ1B, ACVRL1, MT-CO1, MC4R, TCF4, ANKRD10, ATP2B2, L3HYPDH, TRMT5, DIO2, SCN7A, NHP2, MPI, ACTR3, HTR2C, CD80, TRIP10, CLASP1, TMA16, PAK1, ANKRD23,
HSPA12A, TPST1, SSRP1, ENO2, VPS4A, EFHD1, ARL5C, PLRG1, HNRNPU, KCTD10, FAM43A, SLC28A2, PKIB, PLA2G4A, IQUB, PRIM1, MT-ND3, GOT2, GALK1, C1QTNF3, CSK, NKD1, TMEM87A, SRD5A3, SGCB,
LPCAT3, DOCK8, PTER, RPS9, RHOC, MYO9B, ELP1, CKAP5, RPS4Y1, RPL26, KLRD1, RBPMS, DMPK, DSCC1, FASTKD4, COL10A1, RARS1, GRIPAP1, DGKB, NOTCH2, MLF2, KCNC2, PREPL, PLD2, CWC25,
GALC, TAGLN2, CAPG, BARHL1, TLE5, RELA, PLD1, FGFBP3, LITAF, RAP1A, NVL, CAV1, CRYAB, UFL1, HDGFL3, OPRK1, ZBED3, BCAT2, PLEKHA5, NAPA, CELF2, GRB2, PPP2R1B, SP110, SRSF1,
SHANK2, HSPBAP1, CELF5, MEMO1, SLC15A3, LINGO2, GNL3L, TLCD3B, RTN3, TBC1D9B, SELENOW, TRMT1, MEF2C, COMMD2, USP19, FABP1, ZFHX2, PLXNB2, STIMATE-MUSTN1, TMX2, FGB, ATOSB, ARPC4, PGRMC2, HERC3,
PGAP4, CXCL13, ZEB1, SLC24A3, NSG2, FLNB, FBXW8, MNAT1, HOPX, MFN1, MFAP5, P3H4, STK38, IL15, KDM1A, RFC2, HOMER2, RPL14, ACBD3, CCNB1, DHRS7B, SMC5, STMN2, SYT2, PCED1B,
ATP1B4, CXCR3, ZSWIM7, NCK2, TREH, POLR3B, SPRYD3, BRCA2, LRATD1, CRHBP, PLK4, DNMT1, IL1R2, ARMCX2, HIF1A, STXBP5, MRPL46, P2RX5, RIN2, MGST1, ABCD2, DDR2, ATP6V0E2, SAP30BP, EHBP1,
MPPED1, CNR2, SYT11, SUCLA2, AIF1, SORL1, CABIN1, CCNT2, RPL5, HCN1, IRAK1BP1, PRPF38A, ATP2B3, SLC25A23, DDX24, ANAPC1, CALCR, SLC25A3, BTBD2, CCNY, ARL15, GLMN, MCM3, SEC16A, PRKCE,
BCL2L12, ZNF613, ZNF519, ASF1B, LBH, STAR, ATXN7L3B, SMPD3, RAD51AP1, RPRM, PDGFRB, DENND10, DPF1, CCNQ, P2RX7, RPL8, VARS1, TGM2, SLC28A3, PLIN2, UBQLN2, NUP93, CX3CL1, MT-CYB, SSNA1,
SAMM50, LUM, NR4A1, DBNL, EXOC7, EVI2A, DCTPP1, PTPN14, GAB1, CPSF3, CYP11B2, LIMS1, FOSL1, ANO6, NT5E, PADI3, ITPK1, SNX1, TRPM3, STK16, WNT5A, SLC29A1, TCEAL9, OSBP, SCNN1A,
EME2, KIF5C, AFM, ABT1, GABRB2, SYCP1, TMEM101, SPTA1, TRMT6, MPP3, HSPD1, POLR1E, SAXO6, CTC1, APPL1, GABRG1, RRM1, MYBPC1, SPINT2, CRLF2, SERPINH1, KCNA5, FUNDC2, RIMS2, PALM
